EBF4 (EBF transcription factor 4)
Homo sapiens, ChEA3 tissue library, retina

Content: genes co-expressed with the factor in samples of this tissue

Co-expressed genes (300):
FUZ, ASB12, LRRN2, ASPG, FAAH, NKIRAS2, CHRNA3, CDKN1C, CSPG5, TM6SF2, OCA2, PHETA2, PAK6, KLK11, BAIAP2L2, SLC29A4, MED24, MAGEH1, TMEM151A, SLC16A8, TMEM205, PRSS33, C22orf31, TMEM86A, CAMSAP3,
KLHDC8B, CDH3, MT-CO1, SEMA4A, RENBP, AXIN2, IFTAP, ADAD2, PLXNB1, AC144568.4, SLC7A4, TMEM125, LRRC75B, CYP27A1, LRCOL1, KCNQ4, TPRN, SEMA4G, RDH5, APLP1, PRAP1, SHC2, TMEM98, EPHX3, PIP5K1C,
GSX2, COQ8B, PTOV1, LARGE2, DENND2A, ENTPD8, IL11RA, TDRP, TYR, CERS1, SLC22A8, TMEM255A, MPP2, CRB3, SFRP5, CHADL, CLCN2, PLTP, UPK3A, CPZ, ZNF853, PTK2B, ADRA2C, CYP2W1, IGFALS,
GDF11, PMEL, RPRM, TSPAN6, CYB5R2, PDPN, CCDC8, PRKCQ, CCDC33, ZNF511-PRAP1, PCED1A, PLCD1, GDF1, FAM174B, NTNG1, CACFD1, HACL2, KLHL22, SLC45A2, INPP5K, SELENOW, CCNP, TM7SF2, ABHD4, SLC16A14,
TTLL4, MPND, RP11-586K12.13, ACOX2, TMEM51, PTH, TUBB4A, EMID1, RNF167, SLC5A6, FOLR1, LHX2, SIRT2, UNC13D, CADM4, COX4I2, BTC, BAIAP2, PCDHGA3, HID1, COMMD6, SLC46A1, SMO, GAS2L1P1, CCDC97,
CLTRN, CRISPLD1, CST3, TSPAN10, DUSP16, RUSF1, PTGDS, LSR, GABARAP, GYG2, YIPF3, FCGRT, AC090505.5, CCDC159, TSPYL3, PPP1R14A, SOX10, SNTA1, NEO1, SLC26A7, RPL37P15, GPX7, CTC-435M10.3, GPR143, WBP1,
PI4KA, SLC19A1, CSF1R, DUSP15, ALG12, NMRK2, COL9A3, DIPK1A, TCEA1P3, C16orf96, FBP2, ZCCHC3, AC011043.1, HAND2, PGAM2, RBP1, HBZ, THRA, CSNK1E, TEX2, LHFPL6, FLRT3, CPVL, ECHDC3, MFRP,
CBX3P7, SREBF2, TMEM139, RP11-848P1.7, TSPAN15, FAM178B, H1-9P, ABCB9, AC093787.1, SLC18A3, CLDN19, HLA-U, DENND1C, LIPE, ZDHHC4, NECTIN1, NANOS1, PLD5, DPP7, TOM1, TTYH2, BMP7, SCARB1, COX7A2L, PRSS30P,
PDK2, PATZ1, ATP13A1, PLEKHH1, KLHDC10, AC007325.2, STRA6, TMEM147, MYRF, DVL3, PIGU, IL17REL, SEPTIN5, SPNS2, KLK12, SERPINF2, LDHAL6EP, GDPD5, SFTPD, SPG21, TNFRSF14, CDO1, DERL2, SLC30A10, PVALEF,
CD79B, LMF1, PLD3, TNFRSF18, ARMC8P1, ARNT2, SDHDP6, SPNS3, HORMAD2, CLDN3, MAN1C1, SLC24A5, ADRA1D, TJAP1, EMC10, TMEM254, AQP11, AGPAT1, ZDHHC1, SOSTDC1, CD276, PRMT6, CIC, ANAPC13, GGA2,
TMEM191B, TRPV4, ZBED3, NYX, ZMYND15, KREMEN1, LGALS3BP, HIGD2A, EEIG1, REEP5, METTL9, IPO13, MT-CO3, NUDT14, CDHR5, PPP1R13B, YIPF1, TMEM8B, LRRC20, DLK2, MMP15, SULT1A3, IL34, PPFIBP2, SLC13A3,
SMIM1, OR7E29P, ST3GAL4, OPCML, TMEM235, IL17RD, CLEC18A, RP11-561N12.5, NDUFB4, DAAM2, TUBA8, PRR5, IFT122, TAF9P3, SMARCE1P5, FAM171A2, CLIC6, TBPL1, TSKU, SLC4A2, PGAP3, GPCPD1, ZDHHC9, IL17RE, ADAMTSL2
